Organism: Xenopus laevis
Source: Alliance of Genome Resources disease annotations
Evidence codes: IEA electronic annotation

Associated genes (2):
- cdc14a.L (cell division cycle 14A L homeolog): implicated via orthology, IEA based on CDC14A (Hsa)
- cdc14a.S (cell division cycle 14A S homeolog): implicated via orthology, IEA based on CDC14A (Hsa)

Disease: autosomal recessive nonsyndromic deafness 32
An autosomal recessive nonsyndromic deafness that is characterized by prelingual onset with severe to profound, stable hearing loss and male infertility in some affected men that has material basis in mutation in the CDC14A gene on chromosome 1p21.2.
Identifier: DOID:0110491
Synonyms: autosomal recessive deafness 105; autosomal recessive deafness 32; autosomal recessive deafness 32, with or without immotile sperm; autosomal recessive nonsyndromic deafness 105; AUTOSOMAL RECESSIVE NONSYNDROMIC HEARING LOSS 32; CDC14A-RELATED CONDITION
Parent terms: is a autosomal recessive nonsyndromic deafness
